Organism: Canis lupus familiaris
Source: Gene Ontology annotations
Aspect: cellular component
Evidence codes: IEA electronic annotation

Genes annotated directly (2):
- BIRC2 (baculoviral IAP repeat containing 2): part of, IEA
- DIABLO (diablo IAP-binding mitochondrial protein): part of, IEA

GO term: survivin complex
A protein complex that negatively regulates apoptotic processes. Complex contains a component which belongs to the family of baculoviral IAP (inhibitor of apoptosis) repeat-containing proteins.
Identifier: GO:1990713
Synonyms: Baculoviral IAP repeat-containing protein 5 complex
Parent terms: is a nuclear protein-containing complex
